# major depressive disorder

Organism: Danio rerio
Source: Alliance of Genome Resources disease annotations
Evidence codes: IEA electronic annotation

A depressive disorder that is characterized by at least two weeks of loss of interest or pleasure in normally enjoyable activities or depressed mood along with additional cognitive or somatic impairments such as appetite or weight changes, sleep difficulties, psychomotor agitation or retardation, fatigue or loss of energy, diminished ability to think or concentrate, feelings of worthlessness or excessive guilt, and suicidality.

Associated genes (71):
- adcy3a (adenylate cyclase 3a): implicated via orthology, IEA based on ADCY3 (Hsa), Adcy3 (Mmu) | marker via orthology, IEA based on ADCY3 (Hsa)
- adcy3b (adenylate cyclase 3b): marker via orthology, IEA based on ADCY3 (Hsa) | implicated via orthology, IEA based on ADCY3 (Hsa), Adcy3 (Mmu)
- apoa1a (apolipoprotein A1a): marker via orthology, IEA based on Apoa1 (Rno)
- apoa1b (apolipoprotein A1b): marker via orthology, IEA based on Apoa1 (Rno)
- apoa4a (apolipoprotein A4 a): marker via orthology, IEA based on Apoa4 (Rno)
- apoa4b.1 (apolipoprotein A4 b, tandem duplicate 1): marker via orthology, IEA based on Apoa4 (Rno)
- apoa4b.2 (apolipoprotein A4 b, tandem duplicate 2): marker via orthology, IEA based on Apoa4 (Rno)
- arrb1 (arrestin, beta 1): marker via orthology, IEA based on ARRB1 (Hsa)
- atosb (atos homolog b): marker via orthology, IEA based on ATOSB (Hsa)
- bdnf (brain derived neurotrophic factor): marker via orthology, IEA based on BDNF (Hsa)
- cadm1a (cell adhesion molecule 1a): marker via orthology, IEA based on CADM1 (Hsa)
- cadm1b (cell adhesion molecule 1b): marker via orthology, IEA based on CADM1 (Hsa)
- cahz (carbonic anhydrase): implicated via orthology, IEA based on Ca1 (Mmu)
- calm2a (calmodulin 2a (phosphorylase kinase, delta)): marker via orthology, IEA based on CALM2 (Hsa)
- calm2b (calmodulin 2b, (phosphorylase kinase, delta)): marker via orthology, IEA based on CALM2 (Hsa)
- chrm2a (cholinergic receptor, muscarinic 2a): marker via orthology, IEA based on CHRM2 (Hsa)
- chrm2b (cholinergic receptor, muscarinic 2b): marker via orthology, IEA based on CHRM2 (Hsa)
- chrnb3a (cholinergic receptor nicotinic beta 3 subunit a): marker via orthology, IEA based on CHRNB3 (Hsa)
- chrnb3b (cholinergic receptor nicotinic beta 3 subunit b): marker via orthology, IEA based on CHRNB3 (Hsa)
- cntnap2a (contactin associated protein 2a): implicated via orthology, IEA based on CNTNAP2 (Hsa)
- cntnap2b (contactin associated protein 2b): implicated via orthology, IEA based on CNTNAP2 (Hsa)
- crtc1a (CREB regulated transcription coactivator 1a): implicated via orthology, IEA based on Crtc1 (Mmu)
- crtc1b (CREB regulated transcription coactivator 1b): implicated via orthology, IEA based on Crtc1 (Mmu)
- ctnnd2a (catenin delta 2a): implicated via orthology, IEA based on CTNND2 (Hsa)
- ctnnd2b (catenin delta 2b): implicated via orthology, IEA based on CTNND2 (Hsa)
- dgkaa (diacylglycerol kinase, alpha a): marker via orthology, IEA based on DGKA (Hsa)
- dgkab (diacylglycerol kinase, alpha b): marker via orthology, IEA based on DGKA (Hsa)
- disc1 (DISC1 scaffold protein): implicated via orthology, IEA based on DISC1 (Hsa) | marker via orthology, IEA based on DISC1 (Hsa)
- dusp1 (dual specificity phosphatase 1): marker via orthology, IEA based on DUSP1 (Hsa)
- eif4ba (eukaryotic translation initiation factor 4Ba): marker via orthology, IEA based on EIF4B (Hsa)
- eif4bb (eukaryotic translation initiation factor 4Bb): marker via orthology, IEA based on EIF4B (Hsa)
- fkbp5 (FKBP prolyl isomerase 5): implicated via orthology, IEA based on FKBP5 (Hsa)
- foxp2 (forkhead box P2): implicated via orthology, IEA based on FOXP2 (Hsa)
- gata1a (GATA binding protein 1a): marker via orthology, IEA based on GATA1 (Hsa)
- gata1b (GATA binding protein 1b): marker via orthology, IEA based on GATA1 (Hsa)
- hsp70.1 (heat shock cognate 70-kd protein, tandem duplicate 1): implicated via orthology, IEA based on HSPA1A (Hsa), HSPA1L (Hsa)
- hsp70.3 (heat shock cognate 70-kd protein, tandem duplicate 3): implicated via orthology, IEA based on HSPA1A (Hsa), HSPA1L (Hsa)
- hsp70l (heat shock cognate 70-kd protein, like): implicated via orthology, IEA based on HSPA1A (Hsa), HSPA1L (Hsa)
- hspa1b (heat shock protein family A (Hsp70) member 1B): implicated via orthology, IEA based on HSPA1A (Hsa), HSPA1L (Hsa)
- htr1b (5-hydroxytryptamine receptor 1B): implicated via orthology, IEA based on HTR1B (Hsa)
- htr2aa (5-hydroxytryptamine receptor 2Aa): implicated via orthology, IEA based on HTR2A (Hsa)
- htr2ab (5-hydroxytryptamine receptor 2Ab): implicated via orthology, IEA based on HTR2A (Hsa)
- htr2cl1 (5-hydroxytryptamine (serotonin) receptor 2C, G protein-coupled-like 1): implicated via orthology, IEA based on Htr2c (Rno)
- il10 (interleukin 10): implicated via orthology, IEA based on IL10 (Hsa)
- il6 (interleukin 6 (interferon, beta 2)): implicated via orthology, IEA based on IL6 (Hsa)
- marcksa (myristoylated alanine-rich protein kinase C substrate a): marker via orthology, IEA based on MARCKS (Hsa)
- marcksb (myristoylated alanine-rich protein kinase C substrate b): marker via orthology, IEA based on MARCKS (Hsa)
- mc1r (melanocortin 1 receptor): implicated via orthology, IEA based on MC1R (Hsa)
- med12 (mediator complex subunit 12): implicated via orthology, IEA based on MED12 (Hsa)
- nos1 (nitric oxide synthase 1 (neuronal)): marker via orthology, IEA based on Nos1 (Rno)
- npy2r (neuropeptide Y receptor Y2): implicated via orthology, IEA based on NPY2R (Hsa)
- npy2rl (neuropeptide Y receptor Y2, like): implicated via orthology, IEA based on NPY2R (Hsa)
- nr3c1 (nuclear receptor subfamily 3, group C, member 1 (glucocorticoid receptor)): implicated via orthology, IEA based on NR3C1 (Hsa)
- nrg1 (neuregulin 1): marker via orthology, IEA based on NRG1 (Hsa)
- ntrk2a (neurotrophic tyrosine kinase, receptor, type 2a): implicated via orthology, IEA based on NTRK2 (Hsa)
- ntrk2b (neurotrophic tyrosine kinase, receptor, type 2b): implicated via orthology, IEA based on NTRK2 (Hsa)
- pawr (PRKC, apoptosis, WT1, regulator): marker via orthology, IEA based on PAWR (Hsa)
- pdyn (prodynorphin): marker via orthology, IEA based on PDYN (Hsa)
- psme1 (proteasome activator subunit 1): marker via orthology, IEA based on PSME1 (Hsa)
- ptena (phosphatase and tensin homolog A): marker via orthology, IEA based on PTEN (Hsa)
- ptenb (phosphatase and tensin homolog B): marker via orthology, IEA based on PTEN (Hsa)
- raph1a (Ras association (RalGDS/AF-6) and pleckstrin homology domains 1a): marker via orthology, IEA based on RAPH1 (Hsa)
- raph1b (Ras association (RalGDS/AF-6) and pleckstrin homology domains 1b): marker via orthology, IEA based on RAPH1 (Hsa)
- slc5a7a (solute carrier family 5 member 7a): marker via orthology, IEA based on SLC5A7 (Hsa)
- slc6a4a (solute carrier family 6 member 4a): implicated via orthology, IEA based on SLC6A4 (Hsa)
- slc6a4b (solute carrier family 6 member 4b): implicated via orthology, IEA based on SLC6A4 (Hsa)
- syn1 (synapsin I): marker via orthology, IEA based on SYN1 (Hsa)
- tent5aa (terminal nucleotidyltransferase 5Aa): marker via orthology, IEA based on TENT5A (Hsa)
- tent5ab (terminal nucleotidyltransferase 5Ab): marker via orthology, IEA based on TENT5A (Hsa)
- tlr7 (toll-like receptor 7): marker via orthology, IEA based on TLR7 (Hsa)
- tph2 (tryptophan hydroxylase 2 (tryptophan 5-monooxygenase)): implicated via orthology, IEA based on TPH2 (Hsa)

Further genes annotated to more specific terms (7):
- hap1 (huntingtin associated protein 1)
- adcy7 (adenylate cyclase 7)
- pcloa (piccolo presynaptic cytomatrix protein a)
- pclob (piccolo presynaptic cytomatrix protein b)
- gabrd (gamma-aminobutyric acid type A receptor subunit delta)
- tph1b (tryptophan hydroxylase 1b)
- tph1a (tryptophan hydroxylase 1 (tryptophan 5-monooxygenase) a)

Identifier: DOID:1470
Synonyms: involutional depression; involutional melancholia; involutional paraphrenia; involutional paraphrenias; involutional psychoses; involutional psychosis
Parent terms: is a depressive disorder
Child terms with annotated genes: melancholic depression (10)
